Organism: Homo sapiens
Source: miEAA, miRTarBase mature

microRNAs (19):
- hsa-miR-4258
- hsa-miR-5001-3p
- hsa-miR-21-3p
- hsa-miR-7108-3p
- hsa-miR-629-3p
- hsa-miR-6867-3p
- hsa-miR-4713-5p
- hsa-miR-4769-3p
- hsa-miR-570-3p
- hsa-miR-23a-3p
- hsa-miR-7154-5p
- hsa-miR-433-3p
- hsa-miR-6817-5p
- hsa-miR-544a
- hsa-miR-6738-3p
- hsa-miR-122b-3p
- hsa-miR-5088-3p
- hsa-miR-4727-5p
- hsa-miR-8060

microRNA set: LEMD2
